Organism: Homo sapiens
Source: Harmonizome dataset GeneRIF Biological Term Annotations
Set type: biological term
Association: gene-biological term associations from literature-supported statements describing functions of genes
Measurement: association by literature curation

Genes (7):
ADA, CD38, SLC28A2, SLC28A3, SLC29A1, SLC29A2, SLC29A4

Gene list: cnt3
